Organism: Homo sapiens
Source: Harmonizome dataset DISEASES Text-mining Gene-Disease Association Evidence Scores
Set type: disease
Association: gene-disease associations from automated text-mining of biomedical literature
Measurement: association by text-mining

Genes (51):
BOLL, EDC3, STATH, DOHH, SLC75A1, KDELR1, LEFTY1, CNTN5, GPR148, RERE, RETNLB, FRY, IL4, CAT, CBLIF, HYLS1, RGMA, IL1B, CRP, RDH11, IL18, SRCIN1, CD4, ANO1, INA,
ANKRD11, PLEK, MCM8, IKBKG, CSF2, SMUG1, MAEA, STAT4, ALPG, ALPP, CYCS, ALPL, IL1A, FBN1, IL2, LRP5, DECR1, CD68, CXCL1, FLNA, MMD, PTPRC, APOLD1, IL17A, OPRM1,
NOS2

Gene list: actinomycosis
A commensal bacterial infectious disease that results_in infection, which is characterized by contiguous spread, suppurative and granulomatous inflammation, and formation of multiple abscesses and sinus tracts that may discharge sulfur granules, has_material_basis_in Actinomyces israelii, has_material_basis_in Actinomyces gerencseriae, has_material_basis_in Actinomyces naeslundii, has_material_basis_in Actinomyces odontolyticus, has_material_basis_in Actinomyces viscosus, has_material_basis_in Actinomyces meyeri, has_material_basis_in Propionibacterium propionicum, which require a break in the integrity of the mucous membranes and the presence of devitalized tissue to invade deeper body structures. (Human Disease Ontology, DOID_8478)
